# cell wall glycoprotein biosynthetic process (GO:0031506)

Organism: Saccharomyces cerevisiae
Source: YeastEnrichr library GO Biological Process 2018
Set type: genes annotated to a Gene Ontology biological process

Genes (19):
YEH2, KTR3, YUR1, HOC1, KTR6, VMA9, KTR7, KTR1, MNN10, KTR4, VAN1, PMI40, PSA1, GON7, MNN9, KRE2, ANP1, KTR2, KTR5
